negative regulation of Toll signaling pathway
Homo sapiens, Gene Ontology annotations

Any process that stops, prevents, or reduces the frequency, rate or extent of the Tl signaling pathway.

Identifier: GO:0045751
Synonyms: down regulation of Toll signaling pathway; down-regulation of Toll signaling pathway; downregulation of Toll signaling pathway; negative regulation of Tl signaling pathway; negative regulation of Tl signalling pathway
Parent terms: is a regulation of Toll signaling pathway; is a negative regulation of signal transduction
Regulates: negatively regulates Toll signaling pathway
Aspect: biological process
Evidence codes: IDA direct assay; IMP mutant phenotype

Genes annotated directly (2):
- NLRP12 (NLR family pyrin domain containing 12): involved in, IDA PMID:16203735
- SIGIRR (single Ig and TIR domain containing): involved in, IMP PMID:12925853
